TBK1
Homo sapiens, Harmonizome dataset PhosphoSitePlus Substrates of Kinases

TANK-binding kinase 1. The NF-kappa-B (NFKB) complex of proteins is inhibited by I-kappa-B (IKB) proteins, which inactivate NFKB by trapping it in the cytoplasm. Phosphorylation of serine residues on the IKB proteins by IKB kinases marks them for destruction via the ubiquitination pathway, thereby allowing activation and nuclear translocation of the NFKB complex. The protein encoded by this gene is similar to IKB kinases and can mediate NFKB activation in response to certain growth factors. [provided by RefSeq, Oct 2010] (NCBI Entrez Gene Database, 29110)

Link: http://www.ncbi.nlm.nih.gov/gene/29110
Set type: kinase
Association: substrate-kinase associations from low-throughput or high-throughput phosphoproteomics data
Measurement: association by data aggregation

Genes (14):
- AKT1 (AKT serine/threonine kinase 1)
- ESR1 (estrogen receptor 1)
- IRF3 (interferon regulatory factor 3)
- IRF5 (interferon regulatory factor 5)
- IRF7 (interferon regulatory factor 7)
- OPTN (optineurin)
- PELI1 (pellino E3 ubiquitin protein ligase 1)
- RELA (RELA proto-oncogene, NF-kB subunit)
- SIKE1 (suppressor of IKBKE 1)
- SQSTM1 (sequestosome 1)
- STAT6 (signal transducer and activator of transcription 6)
- STING1 (stimulator of interferon response cGAMP interactor 1)
- TBK1 (TANK binding kinase 1)
- TRAF3IP2 (TRAF3 interacting protein 2)
